cytoskeletal anchoring at plasma membrane (GO:0007016)
Drosophila melanogaster, FlyEnrichr library GO Biological Process GeneRIF

Set type: genes linked to the term through PubMed papers that mention both

Genes (11):
- pyd (polychaetoid)
- Moe (Moesin)
- trol (terribly reduced optic lobes)
- scra (scraps)
- cno (canoe)
- cora (coracle)
- Nup98-96 (Nucleoporin 98-96kD)
- Rae1 (Rae1)
- ena (enabled)
- kuk (kugelkern)
- Dg (Dystroglycan)
